Transcription factor: ZNF671 (zinc finger protein 671)
Species: Homo sapiens
Database: ChEA3 tissue library, brain
Content: genes co-expressed with the factor in samples of this tissue

Co-expressed genes (300):
GCSHP2, CTD-3193K9.1, SLC15A5, USP17L23, CYP3A7, NF1P6, AC002429.4, L3MBTL2, CTD-2062A1.2, ANKZF1, NEU3, PAFAH2, RPL18AP7, RP11-201O14.2, SLC9A5, TMEM78, POFUT3, RP4-734P14.4, IGLVIVOR22-2, PGAM4, UBBP5, RUBCN, CECR7, VN1R81P, SEC31B,
HDAC9, RP13-210D15.9, RP11-126O22.3, PRKG2, GSTA9P, KIF28P, RP11-684B2.3, RP4-673D20.3, RP4-603I14.3, RP11-203I2.2, COX4I1P1, RP4-591B8.3, GARIN4, ADAM1A, WFDC10B, RPL23AP31, DMTF1, GAPDHP40, BTN2A3P, TCF24, HMGB3P14, PABPC1L, NAT16, PCDHGA7, RUFY3,
ZNF799, C1orf141, CTB-161J7.2, NXF1, RBM5, RP11-215G15.4, ATF2, KRABD5P1, CLEC4A, TCF4, ALG1L2, ZSCAN30, C1QTNF9, CHD9, ZMYM2, RPL3P11, DPY19L2, OR7A5, RP11-632C17__A.1, GPR78, BCS1L, THRAP3, ALKBH3, CR1, AP000662.9,
CAPS2, FTCDNL1, VAMP4, SCHIP1, PDS5B, XAGE5, RAB18, AC125634.1, HECA, STMN1, KRTAP13-2, METTL8P1, RP11-432M8.12, EZH1, IQCF3, RP11-690I21.3, PHACTR1, CLK3P2, FBXO11, C9, POGZ, OR51A3P, SULT1C5P, CORO2B, PCMTD2,
IL2RA, OR5S1P, ROBO2, S100PBP, NFIA, ZNF622, DDX6, LAMA1, XKR3, EIF4A2, TTI2, GGA3, ADAMTS6, SMG1P4, MAGED2, KIFAP3, DCAF7, SNX13, ETV1, NR2C2, MLH1, RDH16, GGTA2P, SNRPEP10, ELOA2,
CEP170, GAPDHP74, GADL1, LINC00680, MEI1, CTD-3187F8.12, OGA, AQP7P2, NRCAM, CERS6, FAM86KP, AL672296.1, AL023806.1, ERVW-1, MIR9-1HG, RASGRP1, RP11-1267H10.2, IFNE, NKAIN1P1, MTMR9, INSL6, RP11-467M13.2, RP11-680G24.1, MSANTD4, UNC79,
FAM110B, SMG1P1, GGNBP1, LRRTM4, HINT1P2, FOXG1, MON2, OR13E1P, SEPTIN7, ALPK1, RPS15AP38, GAPDHP14, QARS, AMPD1, HNRNPA1P72, FBXL5, SSBP2, FOXO3, RP11-438L7.3, ZNF417, PCSK2, RP11-572P18.1, ZNF558, U2SURP, UBR5,
WDR19, SHC4, YPEL5, REXO1L6P, MYORG, SLU7, TYSND1, ADGRB3, UBR2, ABCA5, CALM2, VN2R10P, ARMCX6, NUDT3, HMGN1P24, PGAP1, SLC25A36, FEZF2, TSC1, PHB1P19, DPYSL2, SLC22A25, PTPN4, RIMKLB, CCNG2,
C3orf18, DNM1P51, BSPH1, TBC1D23, DDX5, FSTL4, SEC22B, ARL2BPP10, ATP5F1B, TP53BP1, PHIP, DDAH1, UBA6, FAM171B, RAPGEF2, SRGAP2C, PGM5, ABCD2, ELOA3BP, SOX9, FAM185BP, RP11-156G14.6, KMT2A, SLC41A3, SNRPGP10,
ASTN2, CCSER1, SH2D4B, ANKRD13C, CACNB2, RNF103, FHIP2A, PCMTD1, RP1-76C18.1, EHBP1, RPS4XP20, RP11-463D19.2, RANBP2, COX6C, GLCCI1, RP11-126O22.9, VSX1, BTNL8, USP21, ZNF670-ZNF695, RPL7P57, CYSLTR2, RP11-529F4.1, CCDC88A, AC092881.1,
CC2D2B, SNCAIP, STIP1P3, RP3-461F17.3, ZDHHC17, EIF4G2, RP11-10I6.2, CCDC127, RP4-717I23.2, TDRD1, CPEB4, AC144530.1, SPAG9, SGPL1, OGT, MTATP6P15, ACSL3, HNRNPH2, CASP3, NXF5, IARS1, POLR2B, LMLN, ZNF774, ZNF148,
KANSL1, TPTE2P2, SPIN3, RP11-460E7.8, SRGAP2, PLCL2, FYB2, ZKSCAN8, DLX2, THSD7B, JMJD1C, UHRF2, ZNF460, ZNF638, OR52I1, ZPBP2, XXBAC-BCX360G3.2, XXBAC-BPG554J19.2, XXBAC-BPG541D20.6, RBSN, VTA1, LHX2, TBC1D8, CREB5, ZNF654
